Organism: Homo sapiens
Source: GTRD 20.06 (part 7 of 10)
Method: at least one ChIP-seq meta-cluster of the factor in the promoter, -1000 to +100 bp from the transcription start site

Bound genes, continued:
LYPD6B, WDR73, ENSG00000248114, SLX9, FXR2, TPST1, ENSG00000275038, TRAV19, ENSG00000261071, NANOS3, CYP27A1, ENSG00000265897, CASTOR2, CFAP20, MLANA, TIGD1, MIR3197, LHPP, ACTR6, HAPSTR2, FLI1, SYNE1, BTNL8, HDAC5, ENSG00000234279,
AARD, C1orf185, AC063977.6, MRPL52, MRTFB, FAM3A, THRAP3, LIMK1, ENSG00000279407, LINC02361, SMIM13, ENSG00000276302, ENSG00000248511, PDPK1, RNU6-991P, SART3, UBE2B, PRAP1, SKIDA1, RPL27P12, RPL13A, PPP2CA, FER1L6-AS1, AC106028.2, RALBP1,
ACTL6A, PIMREG, SELENOH, GLT8D2, ZNF654, ISG15, AC091564.6, RLIG1, THBS4-AS1, RPS4XP16, ENSG00000254860, RNF2, ZNF331, GTF3C4, ZNF696, ENSG00000255369, MIR1538, PCSK7, MIR924HG, ISCA2, TPM3P9, FKBP4P6, DENND10, THAP7, AC007780.1,
DEPDC7, BRAF, FAM151B, LINC01482, KRT18P57, ERCC5, CCDC3, SLC26A5, RTN2, AC011516.1, FBXW8, ENSG00000228252, NKD1, ENSG00000283557, PARP8, ENSG00000249410, AC083880.1, FOXK2, NIPSNAP3A, ZMYND8, EXOC7, MIR6500, AC138207.7, SPACA6-AS1, PDXP,
AC079313.2, DISC1, HEXIM1, FGGY, PFDN1, TMEM109-DT, SLC6A20, MIR1269A, CCDC34, MME, ENSG00000214189, ARRDC2, ENSG00000224946, ENSG00000223559, AC020922.4, NOP10, AP001267.4, HMGXB4, CDH5, ENSG00000242162, VDAC1P13, ZNF490, AL109954.1, LSP1, TTYH1,
RAB28, NARS2, STAG3L3, ENSG00000233727, MTND1P34, NPHS2, LINC00323, MYO18B, RNU6-1219P, LOC100533631, HOXA6, ENSG00000243193, ENSG00000224032, TXNL4A, TVP23C-CDRT4, URM1, AC027243.1, ALKBH6, THSD4, RBM34, ZNF486, MEN1, AVPR1A, GPR179, LOC100289230,
ENSG00000255734, RHEBL1, SGPP1, SEPTIN9, EN2-DT, EPC2, ST7-AS2, MICOS13, AL583839.1, ENSG00000263551, ENSG00000241146, ZSCAN25, AKIP1, ENSG00000223485, CASTOR1, ALX4, SMO, RNF175, RNU7-143P, ANKRD1, ENSG00000280359, MORF4L1, SMARCD1, LCAT, C1QTNF1,
GFI1B, ARL5AP3, KCNH6, WNT7B, AC023302.1, IL13RA1, ZBED5, ZNF891, ENSG00000231802, ONECUT3, AC017100.1, KBTBD11, GAL3ST1, ENSG00000248532, YBX1P7, GPRC5B, ZNF334, SLC25A2, ASPM, ENSG00000268731, H2AC14, ZNF354B, AC018680.1, RABEP1, SLC22A11,
FBRS, GALNT7-DT, SRPK2P1, LOC100418888, OXA1L, TSPAN11, MIR1225, THAP3P1, HK1, AC019211.1, TMEM192, COL18A1, RALGAPA1, PSKH2, TMEM160, SPATA4, AC106795.3, SLC2A1, AL022323.2, LINC01806, SYK, LINC00240, CACNA2D3, NDUFA2, EGF,
TTC16, MIR3127, NCAPH2, ARFRP1, ESYT1, GAL3ST3, ENSG00000198526, MIR3665, ENSG00000267389, ENSG00000182257, CDC20P1, PFKP-DT, RNU5E-4P, IGDCC3, SUFU, RPL37AP3, ARFGEF1, ENSG00000228755, AL020996.3, LINC01387, ENSG00000244627, ENSG00000255921, RFX7, MROH1, UTP25,
TBC1D8B, AL390728.6, RPL23AP85, RFX4, ENSG00000273106, H3Y1, ANKRD22, METTL14-DT, ZNF423, SAP130, LOC124900243, MRM1, IGHV7-81, C1orf94, KIAA0040, GPATCH8, LINC00868, MICOS10-DT, ENSG00000214743, BZW1, ZNF230-DT, ANAPC10, PAM16, ENSG00000267436, ENSG00000235549,
SHROOM1, AC010198.1, ARL11, LINC01285, TAF5LP1, KNSTRN, SNHG18, MST1, MAP2K5-DT, AC090970.2, H1-1, CNPY3, STEEP1, SERF2, MIR6855, ARMC7, AC087752.3, ENSG00000232273, CATSPERT, ANKRD28, TNS2, GPNMB, NAA60, NUDCD1, MIR6735,
DHRS11, RN7SL300P, AP001439.1, TFG, ENSG00000249735, ENSG00000163602, CCK, GCATP1, AC091271.1, SLC12A6, BLTP3B, ENSG00000233712, ENSG00000228903, HS6ST3, B3GALNT2, TESK1, LRRC37A7P, NR1D2, WWOX-AS2, MED13, UCKL1, RN7SL41P, ENSG00000279673, ENSG00000226968, CCDC74A,
TAB3, RPL13AP6, ZNF25-DT, ABCD4, CAPS, MYNN, MFF-DT, SSH1, ENSG00000256077, PSMA7, RTF1, ZNF384, AC011726.3, ENSG00000238755, SENP1, FBXO48, ARFGAP3, COX11, NKX6-2, CSPP1, MIR616, ATXN7L2, TAT-AS1, LUM, SLC1A3,
WRAP73, ENSG00000223117, NINJ1, GPR143, ENSG00000231840, AP001458.1, AGAP2, PPP3R1, ENSG00000214525, UNC5D, LDAH, RPS20P20, LINC01825, NIPSNAP1, C2CD2, ENSG00000241318, AC009041.3, SPR, AC106782.5, CLN8, PANK1-AS1, UBE2D4, USP38-DT, ENSG00000250613, HAUS4,
LOC112268173, ENSG00000228015, ENSG00000280254, ENSG00000197099, LOC122526780, SYCP3, AP001208.1, EDIL3-DT, ASAP3, RASAL3, ECEL1, DHX30, SCARNA2, TRMU, AMZ2P1, LOXL3, AC073283.2, MFGE8, AL133396.2, PTGER2, AP001062.1, DMD, ROS1, PSMB3, CD6,
ENSG00000226445, TSPOAP1-AS1, UNC119B, MNAT1, NOTCH1, DLX3, JAKMIP1, ENSG00000214190, PTPN3, AL357054.3, RAB40C, TRNT1, SEMA3F, FBLL1, FZD3, ENSG00000163156, RNA5SP357, ENSG00000230183, AL138831.1, ARHGDIB, RPL21P128, DECR1, UFL1, ABHD1, CRK,
ENSG00000270754, PRR5, LOC105369908, TBC1D9, ARL16, SNORD58B, AC068790.3, SERINC5, PAXIP1-DT, C4orf36, SCCPDH, NEK7, LINC00658, ENSG00000237227, ZNF649, HSBP1, ENSG00000230337, TBCD, ISG20, TADA3, TM4SF1-AS1, AL136131.3, EDRF1, SAT1, TRAV13-2,
CRB2, SLC39A12, ENSG00000263096, RNU6-151P, MAP3K21, ENSG00000256646, NDUFB9, TTLL9, POMGNT1, ENSG00000244259, LSM1, ZNF461, GCA, WDR86-AS1, MESP1, NTM-AS3, ENSG00000245468, INTS6L-AS1, MIR4513, CXCL8, ENSG00000260347, TMEM92, ENSG00000247324, AC004069.1, ENSG00000205579,
AL356481.3, ANKH, ENSG00000106540, PYROXD2, TTC39B, DNAJC3-DT, RNVU1-18, LINC00879, RNH1, TRIM44, KEL, LRRC47, CARD14, DNMT3A, ARHGAP26, SLC44A3-AS1, AP000879.2, SLC61A1, CLTB, DNAJC4, PHF20L1, FAM170B, FO704657.1, INO80C, AC008764.7,
AC124276.1, FAM178B, ENSG00000259251, ARL6IP4, SNRK, RNU6-643P, DUSP21, UTRN, F13A1, ENSG00000228485, TXN2, ENSG00000225169, TINCR, TRIM45, PHYHD1, MIB1, GADD45A, PPT2, ENSG00000272086, RN7SL165P, GNAI2, MPDZ, LINC02990, CCDC184, ATP8A2,
HTR2A, AC051619.6, FEM1AP2, DNAH14, NAALAD2, ASCL2, SNORD3P1, HOXC13, ENSG00000273257, KLF3, SETD4, PC, AIFM3, TUBAP10, MPPE1P2, ENSG00000236777, SLC9A7, BEND3P2, CENPBD1P, TMEM59L, RPIA, ZNF143, ENSG00000231160, LRTM2, FBF1,
ZNF850-DT, TPSP1, RRP7A, NMD3, AL359764.1, STK11IP, TREML1, HEBP1, FBN2, GLUD1P2, AC105265.3, AL354811.1, AC027451.1, AL353804.1, TRAV12-2, GRPEL2, RNU6-866P, ALKBH4, ENSG00000245322, WDR1, AC122688.2, RBP2, GIHCG, SLMAP, ENSG00000271365,
ZNF37CP, CCDC88C-DT, C5orf52, NAP1L4, MFHAS1, KIF23-AS1, TGFB2, AQP7, ANKRD44, OXT, ANKRD12, ENSG00000259917, LTO1, MIR6860, AC027288.1, SCOC, ENPP3, OGA, ENSG00000229922, ANKUB1, TPMT, ASAH2B, ENSG00000235945, Z83839.2, SNORD15A,
SRP68, DAB2, ALOX12, ENSG00000244422, SP140, RNU6-285P, GPR39, DYNC2I2, PLAT, MIR520A, M1AP, PBX1, ENSG00000250080, USP7, ENSG00000231265, TM7SF3, AK6, QDPR, ETV7, FBXO27, RNA5SP478, AL157400.5, ENSG00000179362, ENSG00000213082, ESYT2,
GALNT13, ENSG00000271202, RNU6-84P, DNMT3L, NMUR1, METTL26, ENSG00000224334, PRCD, EPHX4, ENSG00000253698, ITGB6, ENSG00000279329, PINX1, AC040914.1, TBC1D25, MTIF2, DAND5, PLCG1-AS1, HES2, ENSG00000171570, SNORD115-8, IGLV7-46, FBXO43, NBN, LINC00452,
DSCC1, MFSD2A, ENSG00000215493, ENSG00000258655, OGFOD1, BX890604.1, CLPTM1L, SPATS2L, ENSG00000254487, LINC02108, ENSG00000237947, LPCAT1, KRABD1, YTHDC1, FBXO24, AP001266.2, NIT2, SNORA68B, CASS4, ENSG00000186940, RNVU1-2, ABCC1, GNB2, PPP1R3A, Z94721.1,
SYT4, PAK1IP1, RPL19, ZFYVE28, ENSG00000250522, GPRC5D-AS1, MPND, ENSG00000259562, ENSG00000233183, TKTL2, TRPC1, PROS1, SF3B1, XPC, ENSG00000270405, MEX3B, ENSG00000254979, RYK, AC025283.2, SORBS2-AS1, RTL9, LOC101927259, ATOSA, AL049794.2, ENSG00000256028,
AC068418.1, KRT19P1, ENSG00000267220, LOC102723335, ENSG00000271758, LINC02083, RAB3IP, AL161782.1, LINC02257, ELOVL2, TMEM242, PPP4R3B, AC018653.3, GATA5, ALDH1L1, SLC41A2, NHERF1, ACADS, SSR1, ENSG00000263212, FLOT2, ENSG00000232185, TRPM8, IFI16, MIR3677,
LIFR, RAB25, FGFR3, ATXN2L, PLXNA3, IQUB, ENSG00000258990, LINC00554, ENSG00000260308, DLX4, MBOAT7, ENSG00000227036, TNFRSF1A, RPLP0P6, DYNLT2, RGL4, SUMO2P19, AL031848.2, AL161669.3, CNOT4, NGB, KMT2A, AC004160.1, SPESP1, DNAJC25,
OPRL1, OR10AE3P, ENSG00000268995, WDHD1, ENSG00000255121, SNORD116-8, AC211433.2, TRAV8-4, TMEM45A, RPAP3, STAT6, ENSG00000280129, GATA6-AS1, TBXA2R, AP001107.4, RHOBTB2-AS1, ENSG00000224040, ENSG00000233975, THAP1, GRINA, NOP56, CRTAC1, SNORD118, ENSG00000279584, ENSG00000231102,
ZNF765, MIR4512, MPEG1, DOT1L, ENSG00000253618, BCKDHA, PSMB8-AS1, ENSG00000234445, NDUFV2-AS1, SF3A1, OTX2-AS1, LOC105371757, AL157813.1, CMYA5, CARTPT, ENSG00000232104, LOC124900256, LRP2, VILL, CHAC1, AL590666.3, GORAB-AS1, MTMR9, LINC01837, CCDC77,
CPNE7, ENSG00000227001, SH3RF3, HNRNPC, ENSG00000248117, ENSG00000260714, RPL36AL, ZNF337-AS1, A1BG-AS1, MITF, KRTCAP3, MOSPD2, ENSG00000253920, RNU7-55P, LDHA, ENSG00000279237, KDM5C, AL122010.1, AIP, XBP1, SPACA3, HACL2, SCART1, FGF19, PTCD1,
CYP1B1, SGO2, CACNA1B, TULP2, TSSC2, MAZ, HSPA9, IQGAP3, RNF181, YIF1B, PPP1R2, TMC5-AS1, PRDX6, GEMIN8, SMPD2, ZNRF1, SRM, MTNAP1, AC112503.1, SGMS1, CNOT8, FAM151B-DT, TRBV6-4, LOC124901405, ENSG00000272297,
LOC100287290, LRAT, ENSG00000277524, C9orf72, ATF7-NPFF, HSPB1, LSAMP, HTR3E, TRIM26, EXOC2, H1-10, IQCH-AS1, TMEM127, ENSG00000212528, ENSG00000224126, NBR2, LINC00659, MSRB2, SNORD46, PHIP, ENSG00000275406, SIRT1, ENSG00000282682, MIR3131, FEM1B,
FLNB, KRT73-AS1, LOC124901582, USP1, MIR3939, ENSG00000270427, ENSG00000280232, AL499627.1, SORD, SLCO1A2, VPS26B, DNAJC11, MIR300, SH3RF2, ACTL10, CLDN2, ENSG00000270680, OXER1, ENSG00000271269, POM121C, SPACA7, SLCO1B3-SLCO1B7, STMND1, ID2-AS1, ENSG00000265888,
SAT1-DT, FBXO3, LINC01117, AC090791.1, KITLG, ENSG00000206120, AC027088.1, ENSG00000266304, ENSG00000267385, GALNT16, WNT10B, RGS17, AL359915.1, AC108002.1, FTCD, FGF1, MEAF6, GASK1B-AS1, TNRC18, NKAP, LINC01818, FANCG, ENSG00000186184, ARHGAP33, ACIN1,
PRL, PAPOLB, ENSG00000245768, LINC02408, TUBA3D, PPP3CC, SNHG19, CLEC1A, MIR3650, SNAPIN, NRP2, AP1AR, RBM12B-DT, RNF217, ENSG00000259531, RAPGEF4-AS1, IDH3G, TEX41, SNTA1, PPP1CC, AC002480.4, DROSHA, PARP2, AC015912.3, COASY,
RNVU1-21, MAFTRR, PPT2-EGFL8, DOK6, RHOJ, PDIA3, LSM8, OPHN1, TP53TG1, EBPL, GJB1, RPAIN, MRGPRG-AS1, AC090826.2, AC005740.4, AC087749.2, AF124730.1, TMEM232, TMEM117, KRTDAP, MIR3180-4, KLHL27, CFAP97D2, BAP1, H3P42,
RFX8, CSF1R, ENSG00000232202, SLC6A11, RBM17, PNRC2, RNU6-1337P, LTA4H, UBE2L5, AL392046.1, FYB1, LOC105370777, FYN, AL139246.4, BRIX1, CHAF1B, RN7SL525P, RWDD3, ENSG00000251458, CCT4, ENSG00000233246, AC119677.1, AC144450.1, SLC16A8, HMBOX1,
RERG, PITRM1, ENSG00000213866, JTB, ENSG00000259493, UNC13B, RAB4A, NCAM1-AS2, ENSG00000198211, ABHD17B, AC079336.1, MIR122HG, ENSG00000219491, WDR18, GADL1, ENSG00000279283, DPH6, ENSG00000259712, FBXO8, MMP24OS, AC112495.1, ENSG00000230585, CBX3, ANAPC13, ZFP64,
DDR1, ARF4, ENSG00000261259, IL1R1, AC008808.1, ADAM9, ZNF271P, ENSG00000179420, DNAJB6P7, AC009509.2, ZNF354C, ENSG00000231304, SASS6, MIR2113HG, NUP188, ENSG00000275944, CER1, ENSG00000225727, LOC392145, ENSG00000257767, HORMAD2, RNU1-8P, TTC12, TMSB10, AL109923.1,
ENSG00000186676, OGFR, RIPPLY1, ENSG00000272523, ENSG00000230157, YTHDF1, RRP7BP, SDE2, ENSG00000250159, ENSG00000230555, FLT3LG, TLL1, LOC105376314, CENPX, MACROD1, TYW2, ENSG00000274874, RPS6KC1, BCL2, THSD7A, NUF2, TPGS2, AC079834.2, ZNF618, FBH1,
RFFL, ENSG00000186369, EIF1P5, LOC124907878, ARHGAP35, DRC10, GUSBP11, PEDS1, RARRES2P9, IFNNP, GARIN1B, POU4F2, PPME1, GPR171, COL26A1, ENSG00000273025, FAAP24, KRT18P38, ZNF84-DT, SNRNP200, RMND5A, LYPD5, DUX4L17, HOOK2, KLHL6,
ARMCX5-GPRASP2, ENSG00000272662, CROCCP2, B9D1, BCAT1, BCL9, MTMR9LP, RPS18P2, COA8, LMO3, ABCC10, ENSG00000240524, CFAP68, AC007637.1, MYH7B, LINC02746, TMEM167A, TAF9BP2, RPL7AP8, SDK1, STARD8, ATP6V0E1, DNALI1, ENSG00000227014, PLPP7,
PLAU, GNA14-AS1, SIK2, HIC1, RAB30, OSBPL11, MEIS3P2, ENSG00000253720, VPS4B, STX4, CCDC91, OR52H2P, TNF, GDI1, ENSG00000280229, RAB5C, IL6ST-DT, AC078789.1, ENSG00000224324, CEACAM7, CDC7, ENSG00000231743, ENSG00000263125, ZFP30, ENSG00000225442,
TCF7L1, ZGRF1, RNF103, AL162274.2, ADGRL1-AS1, ENSG00000276664, LOC101927572, RNF212, RN7SL784P, HADH, SECTM1, EPC1, ENSG00000259144, RNU6-633P, SF1, SPRYD4, ENSG00000248122, ZNF134, BEND5, SPINT1, KCNN4, PLIN4, TNFSF9, TFF2, HOXA9,
AP001007.2, MRPS16, ENSG00000259687, PTGFR, NCAPH, LOC124900530, ZNF449, FUCA2, LOC101929106, NT5M, CHMP4B, LPAR2, ATG7, ZCCHC24, ARID3C, CIB2, EFHB, EHD3, AL844908.2, LARP7P4, AC139887.3, CHAF1A, MCUB, IGHV3-65, ENSG00000237264,
CSP2, SPHK1, H4C8, TRIM16, ENSG00000283635, ZBTB1, HLA-DRB6, CMTM1, CFAP95, ENSG00000214145, SPMIP5, ENSG00000272894, TRMT11, GOLGA7, TUBA1A, NUDT18, RACK1, LINC01159, ENSG00000231027, LINC02987, ENSG00000237436, BCAS1, HSD3B7, ZKSCAN7, H3C10,
KCNQ1, RPL21P37, ITSN1, DIP2B, TOMM40L, PDE4D, SUGP2, MIR4656, AC000067.1, LITATS1, LTBP1, AC007923.4, AC006115.1, ASB6, AC022367.1, ENSG00000267475, SUMO1, ZNF256, ADGRA1, HIGD2B, METTL24, RNU5F-2P, ENSG00000281039, ERH, ADCY4,
ZNF451, AC092130.1, ENSG00000216560, COMMD9, C5AR2, RNU6-126P, P4HA1, AC073342.2, ENSG00000233225, AC091212.1, BNIP3P22, ENSG00000278966, ST3GAL4, SNORD26, AL645608.8, LONRF1, ENSG00000254013, ENSG00000278965, HTT, AL139099.4, LSM10, BRD4, PRAME, UGT2B11, P2RX4,
TEX12, ENSG00000282836, ENSG00000260519, MACROH2A2, ST8SIA1, TAF9B, GBA2, LRRC14, TMEM273, MCM7, RNU6-174P, SELENOW, FAM234A, TJP1, ACAN, ENSG00000243495, GLI4, ENSG00000148362, KAZALD1-DT, BTBD6, RNVU1-7, CDC45, ENSG00000227203, ENSG00000262730, PRCP,
CRYBA2, PRSS21, ENSG00000226435, AL355472.2, ATF6B, ENSG00000237637, ZBP1, MIR4252, MTCO2P20, MBL2, RO60, FAM21EP, MRFAP1, ENSG00000279775, WARS2-AS1, EPS15, LOC105370532, SCPEP1, PLSCR1, AC022762.1, TRAPPC2, SAMM50, ZNF607, ENTREP2, AL390866.1,
ZNF761, VPS18, COX4I2, LOC124905171, RPL34-DT, TTC3, DDR2, DPY19L4, ENSG00000280417, EFL1, ENSG00000214796, CPT1B, ENSG00000236200, NCAPD3, GSN-AS1, RIN1, DPP3, AVP, APOBR, TTC9, ACKR5, SLC4A5, DCTN5, H2AC21, COQ4,
ZC3H7A, SMPDL3A, THRB, TSTD1, TUBAP15, SEMA4C, NEIL1, ENSG00000233609, GCSAML, DIP2A, CPN2, CAPZA2, LOC100420683, MIR4706, CCDC88A, ENSG00000256100, RPP14, COPS4, DOP1A, ELOVL4, ENSG00000248693, CACYBPP3, CDON, ZNF366, KIF1B,
POLM, H4C1, ENSG00000267594, ATP6V0A4, CEP170, GMNN, AC084871.1, NKX6-3, LOC100288146, GNL3, ENSG00000283515, MDN1, PPP1R13L, CYB561A3, IFT70A, NALCN, LOC284798, PARAIL, PTGES2, BCL2L11, WHSC1L2P, SEC13, BLOC1S5, AQP3, AP001790.1,
SOWAHA, ERI3, SNORD27, MOSMO, FLOT1, DRAM1, SNX3P1X, YOD1, MAPK9, SNX9, AC026786.2, MON1B, ADRB1, ENSG00000250862, NT5C3A, ENSG00000227713, B3GAT2, MUC13, AP3M2, MTSS2, ENSG00000279416, MCOLN2, NHSL2, ANGPTL2, MRPL57,
ENSG00000270136, DOLPP1, SHMT1, SH3RF1, UBE2Q2P6, ENSG00000196295, SLC25A39P2, GXYLT1P6, GTF3A, ENSG00000268992, ENSG00000254240, ARB2A, GAS5, RUBCNL, DNAJC28, TMEM178B, FGFR3P6, KLHL11, NALF2, ELP4, FBXO45, IGLON5, IGKV1-27, SLC9A7P1, FAM217B,
ZFYVE16, ENSG00000225407, ZDHHC3, NTM-AS2, SLC22A5, MRPL34, LSM14A, MEG3, FUOM, C2orf69P1, FAM135A, TFEB, TAF1, SRPK3, CFDP1, AC083864.1, LBH, CCRL2, LINC03009, CLEC2L, AC099314.1, ENSG00000236021, ESR2, ENSG00000232675, KCNJ3,
STRADA, LINC01090, P2RX1, FAM86DP, KPNB1-DT, RNU6-1252P, AC064807.3, SLC25A1, QTRT1, AC012676.4, TMEM135, BIVM, LINC00967, DDX11-AS1, TM4SF18-AS1, ENSG00000213153, GPR158, TDRD10, SMARCA5, XCR1, ENSG00000206976, ENSG00000249352, NECAP2, ENSG00000241143, ENSG00000214559,
SHBG, ENSG00000259996, MIR4432, AC006116.6, PIGL, TRIB1, CDC20, RAN, FAM174C, SLC16A13, EDF1, IRAK4, NEK3, SLC35A4, RGS9BP, SBDSP1, VN1R90P, NEFL, DNAH2, SAV1, NDUFAF2, CLEC3B, B4GAT1, PLEKHA3, ACY1,
CHURC1-FNTB, SULT1C4, GPR88, DENND2C, RNU6-1316P, AC243773.1, NUDT5, NACC2, GALK2, CFAP69P1, VAT1, MAN2B1, DYNC1I1, ACOT7, ENSG00000214210, GSPT2, ENSG00000235243, PLGRKT, ENSG00000212994, SKAP2, TICRR, AC104996.1, MED20, WWTR1-AS1, ENSG00000233098,
SMOC1, FAM219B, ENSG00000259603, HEG1, ENSG00000215199, MIPEP, ENSG00000279420, CHPF, LRRCC1, DPP10, LOC100288637, AC009081.1, MRPS26, ENSG00000125514, AL121985.1, SCN4A, LMF1-AS1, PSMD12, AP2S1, ENSG00000237092, NDFIP2-AS1, TDRD9, RNU6-867P, DNAJC6, SLC5A7,
EPN3, AC110769.2, GATA1, ENSG00000279752, SMG7-AS1, DDX28, ENSG00000232230, SOX1, ENSG00000237920, PCCB, LINC02872, PTPRD-AS1, C20orf203, ZNF292, NUP214, RN7SL134P, MIR4799, RABAC1, RPRM, ENSG00000240652, REXO4, ENSG00000213061, CLEC9A, TUBA3FP, CPA3,
GRID2, ARPP21, RAB11B, LINC01317, RAB9A, AL023881.1, RGMB, RNU6-378P, ENSG00000250343, TMEM45B, STX6, ENSG00000250316, RSPH14, CIART, LOC105372295, RAX, AARS2, PINK1, ZNF135, POLR3D, HBM, AC110285.5, ENSG00000279858, ENSG00000274214, TGIF2-RAB5IF,
ENSG00000267299, ADRA2A, RNA5SP146, VPS72, IAH1, OR11L1, ENSG00000266929, SLC35G4, HAS3, ENSG00000234233, CHL1, AP003680.1, CMKLR1, FRMD1, FZD2, CHRNA1, CUL5, MNX1, ENSG00000229106, KCTD12, MIR200CHG, NUP62, TRAPPC11, ENSG00000256825, BDKRB1,
ZNF804B, ENSG00000265794, ENSG00000219329, POLR2F, AC018521.3, SUCLG2, ADGRL3, GPX1, CES3, ENSG00000233962, TASOR, NOP9, HIRIP3, CACNA1G-AS1, BRD7, AL109614.1, H2BC14, BTAF1, AC092171.4, PFN3, ZNF468, HSPA12B, UNC5B-AS1, SDAD1, ENSG00000267383,
RHBDD3, ENSG00000223797, CCT3, HTR1E, HECW1, AGPAT5, LRATD1, NOSTRIN, FGF3, AL591686.1, DDX10, SPATA6, ENSG00000259315, AC125807.2, LFNG, FNDC3B, ENSG00000254553, GYPA, STRAP, SPAAR, PLK4, GPRASP3, MIR3188, PLEKHA7, NDE1,
CYYR1, AKAP3, ZPBP, MELTF, AC128709.3, AC004080.4, ENSG00000204188, MIR375, GSTM5, MNS1, PTPA, PIGB, TRAIP, TOB1-AS1, C1QTNF5, AS3MT, ENSG00000224864, CLCN4, ENSG00000184220, UNC93B6, TFPI2, ENSG00000254467, DEDD2, ENSG00000251535, RALB,
RNF11, NANOS1, AC093248.1, MMP26, NKAIN2, TNS3, RPL6P2, ELMOD2, AGO1, NARF-AS2, AC015819.2, INKA1, AC026191.1, RN7SL692P, PSMC2, MIR4527HG, ENSG00000225205, SDK2, CYB5R4, TTLL2, PPP2R3C, TOMM34, RPL7P54, ENSG00000256966, AFG3L1P,
SLC2A5, TOE1, LOC389199, ENSG00000254367, ENSG00000253721, ENSG00000233268, CATSPERE, RNF224, MIR4286, RN7SL290P, ENSG00000240761, OARD1, SLX4IP, SLC5A6, ENSG00000259557, DNAI7, TBX4, ICOS, FASTKD2, XPNPEP2, PATZ1, ENSG00000259984, RFC2, TNIK, GATA3-AS1,
KIAA2013P1, KPNA3, CCR1, LARP1, LINC01258, TRAPPC6A, AC007283.1, CHRNE, MAP3K20-AS1, ENSG00000250202, R3HCC1, RNA5SP528, NPAS3, ENSG00000219806, STAG3, AC024361.1, ENSG00000229334, ENSG00000232603, RNF183, SNORA71A, ENSG00000270652, ZBED5-AS1, ALOXE3, AC135507.1, ENSG00000237931,
CYP17A1, TSR3, P2RX6, ELF2, TTLL4, SMIM20, MIR6508, EIF4G3, PTGS2, ZRSR2, LEPR, PIK3R3, EYA1, LTN1, MIR4422HG, GIMAP5, TRIM36, PXT1, TBC1D15, RN7SKP232, CYP4F36P, MDM4, CCDC78, AL645608.2, SLC44A2,
ENSG00000267048, AC093766.1, KDM4C, SNTG2-AS1, ZNF580, ENSG00000231210, ENSG00000232931, UBE4B, AL096869.3, BNIP3P26, REC8, CCDC13-AS1, ENSG00000180610, SRP14, MED14, AC069285.2, RYR3-DT, CXXC4-AS1, LY75, AP000640.1, ATF3, ENSG00000253603, ENSG00000223377, STAB1, ENSG00000203435,
ABCF2, ATG9A, MALRD1-AS1, LINC01504, CSRNP2, MBLAC2, TGM3, NOL4L, SNX10-AS1, EEPD1, GFPT1, RPS29, TUBB8P1, ENSG00000256827, SHKBP1, LOC124901619, PITPNM3, ENSG00000281657, ST8SIA3, AC013731.1, TRPC7, BCL7C, HUS1B, ENSG00000259115, FSTL4,
SMAD9, GNB1, LINS1, CHMP4C, GLOD4, KMT5A, ENSG00000261356, ARID3B, ALDH7A1, AL137802.2, EIF4EBP3, MYO3B, ACTR1B, AP3M1, MS4A6E, C1orf122, EIF2B4, RPP38, ENSG00000260338, PLEKHF2, AC008897.3, EEF1A1P46, TRADD, NVL, VN1R28P,
MIR548AJ2, CNTN2, TSPAN8, TAOK3, CTSG, MAPK9-DT, FUNDC2, MIR1284, TRIM22, AL391095.2, ATXN2, RNU4-75P, ENSG00000214973, PHKA1, AP002433.1, ENSG00000269848, LIMD1, EOLA2, TYW5, IFI27, ENSG00000233933, NIF3L1, ENSG00000267185, ENSG00000250666, TMEM116,
EIF4E2, PSEN1, SLC6A3, SNORD49A, NRG2, ENSG00000253884, DRAM2, GLYATL1, THRA, ENSG00000234589, LINC01634, AC092070.4, GPT2, TOMM7, RHOA, LINC01943, PCAT19, TSPAN4, RRAGC-DT, FOXA1, ENSG00000238061, ENSG00000253100, ENGASE, P4HA2, ENSG00000257635,
CUEDC1, BLOC1S3, PLEKHD1, LINC02015, APBA2, GRM4, LINC02893, ENSG00000269304, EPHB4, NUP133, MORN3, ORM2, AC092868.2, TMC6, TTLL10-AS1, RAB26, ERCC1, ENSG00000248222, ENSG00000280311, AC023310.4, LINC01233, SPICP4, RUSF1, GSS, WDFY4,
ENSG00000174977, ENSG00000268797, TEDC2, C4orf51, ANAPC5, NEUROG2, AC009102.2, CAD, AL138995.1, N4BP1, KIF26A, ENSG00000261559, OAZ3, WIPI1, KRCC1, ESPN, CDNF, PCBP4, NAT16, ENSG00000280163, ATG3, ZDHHC18, RTN3, SLIRP-OT1, ENSG00000202360,
ENSG00000178660, HMGN1, PAK4, ENSG00000166984, CPSF1, TNPO3, PUM2, LINC00933, TUFM, UHRF1, ENSG00000253086, SFXN2, ENSG00000277496, PHF6, NDUFB7, ENSG00000257921, TIFAB-AS1, SLX4, ENSG00000279692, MINDY2, LSS, ABHD10, SPRYD3, LOC100506271, COX5BP2,
WDR46, MCM3, ENSG00000255370, BNIP3P39, ENSG00000278106, RN7SL444P, ARHGAP6, PHACTR2-AS1, FBLN2, RPL5, ENSG00000226390, ZCCHC7, TRMT1, ENSG00000230718, PIPOX, HYAL4, LOC101927847, AL022328.3, POLR3H, VMAC, TMPRSS6, DOCK2, NUP205, CXCL12, VSTM2B-DT,
ACVR1, ZNF660, MIR4481, KIFC3, MYCBP2-AS1, MTDH, RPH3A, DNM1, ARL2-SNX15, PMP22, LRRC40, MESTIT1, RPS27AP18, ZNF839, PSD2-AS1, RNU6-1101P, ZNF532, CLDN14, L3MBTL4, ENSG00000218868, ENSG00000188223, MOV10, IRAK1, ENSG00000244560, ATP6AP1-DT,
SNORD60, GPER1, AL355303.1, AGPS, OVOS2P, ANKRD19P, SYNJ2BP-COX16, PPP1R9A, HSF4, LOC107986281, ETHE1, HAPLN2, OLAH, ENSG00000280265, KAT6B, LOC100421465, FSHB, RNU6-118P, ENSG00000275130, APTR, PCED1A, ENSG00000257514, MYO9A, PPP5D1P, LONP2,
VLDLR-AS1, GPR141, TMEM154, SLC19A1, AK3, ENSG00000283577, ENSG00000214289, ENSG00000252011, VTA1P1, LYAR, RASGRP2, ENSG00000279504, DPYSL3, GTF2I, SGCE, CAPN5, AC233992.3, GREB1, LINC02148, KCNQ5, NRIP3, LINC01205, OLFML3, NXPH4, ENSG00000257953,
ENSG00000237139, PTPN22, WNT9B, NEDD4L, ENSG00000196741, LOC112268032, ZNF699, MIR3173, PECR, SLC38A12, ENSG00000258469, ASTN1, DNAJC16, HBS1L, FEZF1, SPCS1, ZNF239, CRABP2, MFSD12, AC120024.1, ENSG00000281760, LOC105371200, ENSG00000254687, FAM131C2P, ENSG00000278922,
ENSG00000251003, EME2, ZC3H8, LINC01280, PGAP4, ENSG00000250517, SORBS1, AC010280.1, CEP44, CIROP, MIR1226, PDZRN4, ZBTB37, SCN3B, UTP15, ENSG00000225969, MYO3B-AS1, TAF8, DYNLL2-DT, AL355297.3, ELANE, SLC12A4, PEAK1, LPAR6, APOC4,
SCAT1, MIR6068, ENSG00000218198, JPX, ENSG00000270332, TMEM184A, ENSG00000242255, AC138028.3, EBAG9P1, VPS45, SET, ENSG00000261353, ENSG00000253653, PRICKLE2-AS3, SPACA5, AL499627.2, SNRPB2, FRMD6, ENSG00000275386, FAF1, ENSG00000271414, ZMYND11, INF2, AC139493.2, AC079610.1,
RNF123, MRPL15, HDAC2, FNTB, ENSG00000270313, ENSG00000224540, NEFM, KIF2A, ENSG00000227711, EPS8L2, PGM3, RNU2-19P, ENSG00000283299, PSMC3IP, PHKG2, FRMPD2, ENSG00000186301, MRPS27, SEL1L3, PSEN2, CCDC150, ATP5MC2, ENSG00000277119, ENSG00000280222, ANKRD52,
XAGE3, GLO1, MELK, SRRT, ENSG00000182814, GNAS-AS1, ENSG00000267147, ENSG00000229703, ECSIT, ADRM1, CASC11, ENSG00000235010, ATP2B4, NHSL1, MDK, LINC01128, CNST, MIR6718, PHEX-AS1, SAYSD1, IFIH1, ZNF350, RPL7L1P9, MIR8074, RNA5SP458,
RPLP1, TNFRSF11B, NCAM1, ZNF766, MIP, ENSG00000258452, USHBP1, GNL1, ZDHHC20, PTENP1-AS, ZNF445, RND3, DYNC1LI2-DT, AL138885.2, TCF12, GAPT, LRRC20, HAUS7, ENSG00000257718, EPCAM, RIC3-DT, PXK, COL19A1, MYO19, CENPT,
ST20-MTHFS, ENSG00000225193, MIR4779, PYHIN1, RGL3, STAMBPL1, LINC00460, SPART, ENSG00000181097, ENSG00000227959, MIR4665, ENSG00000251333, ENSG00000250654, LOC100287243, SIRT7, RAC1, RNF146, LINC00620, HNRNPL, RPL18, ADGRG2, BEAN1, PRDX3, CUTALP, MIR193A,
ZKSCAN4, ENSG00000179101, VASH1, ENSG00000223867, Z97205.1, PRR3, BRD2, TCOF1, NUCKS1, ENSG00000257599, C20orf96, DYNC2H1, ENSG00000283117, AC006504.7, AC106789.1, LINC01864, IL12RB2, POLA1, AC005779.2, LARGE1-AS1, MIR663B, LIN7C, WDR5B-DT, KMT5C, PISD,
AC074052.2, PDPN, DHX36, ZNF670-ZNF695, CUL1, TSPAN12, LINC01273, NR4A2, TIPE1, JMJD6, HMX2, CYFIP2, ENSG00000233255, ENSG00000279198, KLF14, IFT74, ENSG00000234177, UBE2E3, TMEM181, UACA, FCN1, AC019131.2, CDC14B, MLEC, NEIL3,
SNHG28, ENSG00000281359, STT3A-AS1, DDAH1, ENSG00000261647, SRA1, MALRD1, MMADHC, LINC01844, TBC1D28, GRM8, MIR3684, ZIM2-AS1, SUCO, CLCN6, SCAND3, NR1H3, ENSG00000266984, LOC105373496, ENSG00000234627, CTAGE13P, FAM228A, LZTFL1, EXD2, TNPO2,
ENSG00000253882, IGF2, DDX42, TEP1, ENSG00000225774, MRPS31P5, ZNF584, SLC9A3P2, ENSG00000247317, ENSG00000224078, ECE1, UIMC1, VAV1, NRG3, TSPAN31, RN7SKP85, ENSG00000280247, AIDA, SMAD1, ANKRD20A8P, GRIA2, MARVELD3, ENSG00000232702, VPS52, RNF144B,
POLR2M, ENSG00000270896, ITGAV, ENSG00000254454, ENSG00000259592, RORC, ESRRB, MRPL3, ERP29, POLD3, ENSG00000273272, GRIP1, DNAJC2, ENSG00000275198, SRGAP2B, CMTR1, RPS5, SCN1B, TRA2B, GOLGA2P9, PRSS35, RNA5SP412, ENSG00000200084, NOTCH4, TRAV36DV7,
LILRB3, FAM120AOS, LCN12, PRPS2, LINC02236, BYSL, CCDC163, MTERF4, GPR3, GAR1, LINC01829, TLE3, INTS6, FAM86HP, MIR5094, TM9SF3, LINC01925, TENT5D, IL22RA1, RRAGB, MT-CO2, VHRT, VDAC2, MIR4795, PPCS,
TIMCC, MIR600HG, LUCAT1, SLC25A51, AC034223.1, HNF4G, STC1, CNIH3, MCRIP2, TBC1D2B, ERMARD, RAB6D, PACSIN1, CRKL, ANGPTL8, SNORA9, ZWINT, PMS2, LTV1, IKBKB, AC079015.1, RNU6-1271P, MARCKS, COCH-AS1, MLH1,
RPL14, HS3ST5, MTCH2, ENSG00000260081, EEF1B2, AL121761.1, GPR4, ENSG00000171483, NCAM2, PTGER4, ENSG00000280331, GPR176-DT, NOVA2, AC016383.1, RNU4-64P, H4C11, TMEM272, ENSG00000264070, RECQL, PANX2, CATIP-AS1, ENSG00000273047, TRG-AS1, AL590714.1, STPG4,
ENSG00000249028, ADD3-AS1, CD300LG, RNU1-38P, ENSG00000257800, AC000403.1, MIB2, IMMP2L, AL031274.1, AL160313.1, DPY19L2P4, DNAH11, DAAM2-AS1, ICAM4-AS1, MAGEB16, ENSG00000271680, PPATP1, C8orf58, CALCR, FRG1, APH1B, AL158847.1, NLRP7, CCT8L1P, CSTF2T,
ABHD17C, MTHFS, JPT1, AP005137.2, IFNB1, CSE1L-DT, MTCO3P44, ZDHHC4, GCC1, BZW2, ENSG00000244653, NDRG4, RNY4P30, DHH, TRBJ2-7, USP51, LPO, RBM48, SOX6, AC013549.3, AC010997.5, SCAMP3, AP000757.2, ENSG00000259348, SCARB1,
ENSG00000280178, BTBD19, C1orf159, MRFAP1L2, ENSG00000233766, MSMP, AP001476.2, TIGIT, ENSG00000248531, PTPMT1, RNA5SP413, SAP30, ENSG00000223612, MYO10, ENSG00000272721, LRRC8E, COX7B, AAMP, MIR4632, DNAJC9, ANXA2R-AS1, FANCI, PTP4A3, ENSG00000275157, LINC02995,
KIF5B, GFM2, RAB13, TMEM212, MGAT3, ENSG00000176222, SLFN5, POP5, ENSG00000283156, USP53, UBAP1L, ISL1-DT, ATRNL1, ENSG00000227540, HEMK1, LINC01547, ALG6, SPATA6L, ENSG00000248740, ENPP7, USP4, RPL35AP14, LOC101929538, ENSG00000228933, COG1,
DCSTAMP, RPL9P12, NUDT19, AC125494.1, RPS6KA2, GMDS, ABCA3, PPP1R3B, ZFAND5, LIF-AS1, AL356017.1, ENSG00000272250, DUSP1, OTUD1, ZDHHC23, ENSG00000272459, LOC110467521, AL353708.3, ENSG00000254275, PAXIP1, ZNF718, ENSG00000255627, TTC9C, MIR4449, FBXL3,
STAC3, RNU6-813P, BCAP31, LMNTD2, DYRK4, BRAP, NDEL1, CXCL6, OCSTAMP, LINC01800, LINC02506, ENSG00000279264, MIR99B, GNG7, STX5-DT, AL645608.7, WDR6, ZNF318, ENSG00000213713, CTRB2, EFNA4-EFNA3, WNT1, FAM117B, MAGED1, NOC2LP1,
MIR4458HG, ENSG00000255900, ALS2CL, OR10AA1P, DSEL-AS1, SSTR3, ENSG00000111671, DUSP12, SLC39A1, ENSG00000230980, PDE7A, AC006449.2, ENSG00000253820, BUD13, MTUS1-DT, DCP1A, KPTN, POMP, IFT20, ZNF787, PAK5, C2orf92, RPL7, DGCR6L, ENSG00000280852,
LOC124903523, CDC42, ARHGEF11, AL117332.1, PPP1CA, NF2, RNF115, TADA2B, SPOCK1, LARGE2, CCDC39-AS1, RNU6-782P, FKBP7, TPM1, RNF31, LINC01134, HVCN1, NREP, ATP2A1, AL359706.1, SNCA, ATAD2, GMFG, DNAJB6, AKAP8L,
NUDT6, SEMA3B, CTU2, COXFA4, SLC5A1, LOC124901355, MPO, ENSG00000241990, ZNF8, FABP6, RPSAP17, FANCB, EFCAB6, RPS6KA4, ENSG00000261884, CCR3, ENSG00000230289, STK31, SNX18, ABCE1, TRIM9, CCDC28B, DDX56, CCNYL7, CMTM7,
STK38, HSD17B7P2, DDIT4, ZNF879, NRSN2-AS1, UICLM, C11orf21, PRKCH-AS1, MT-TQ, ACSS2, CENPM, THAP12P8, PWWP2A, NFKBID, PENK-AS1, LARP7, RNU6-2, TLR9, PRLHR, GPN2, SV2B, ENSG00000257129, ZNF106, ENSG00000273018, SNORD115-3,
ENSG00000280530, LINC00471, RNA5SP296, ENSG00000218676, SNX31, ENSG00000267409, OMP, ENSG00000261395, ATG101, FGF10, IL7, TAB1, RNF141, ENSG00000280365, HCG15, CFAP418, PSD, NLRC4, NT5C, ENSG00000250850, ENSG00000260342, CDK5RAP1, LINC02593, PRKAR1A, AC092431.1

Factor: TRIM28 (tripartite motif containing 28)
